Diamond-Blackfan anemia 17
Drosophila melanogaster, Alliance of Genome Resources disease annotations

A Diamond-Blackfan anemia that has material basis in heterozygous mutation in the RPS27 gene on chromosome 1q21.3.

Identifier: DOID:0111880
Synonyms: DBA17; RPS27-RELATED CONDITION; RPS27-related Diamond-Blackfan anemia
Parent terms: is a autosomal dominant disease; is a Diamond-Blackfan anemia
Evidence codes: IEA electronic annotation

Associated genes (1):
- RpS27 (Ribosomal protein S27): implicated via orthology, IEA based on RPS27 (Hsa)
